Organism: Mus musculus
Source: Alliance of Genome Resources curated wild-type expression
Aspect: anatomical structure

Genes expressed here (10):
- Bcl2l10 (Bcl2-like 10): (TS28, RNA in situ) PMID:19439730
- Emg1 (EMG1 N1-specific pseudouridine methyltransferase): (TS28, RNA in situ) PMID:20858271
- Foxh1 (forkhead box H1): (TS28, immunohistochemistry) PMID:27432806
- Gata4 (GATA binding protein 4): (TS28, RNA in situ) PMID:9231805
- Gata6 (GATA binding protein 6): (TS28, RNA in situ) PMID:9231805
- Khdc1a (KH domain containing 1A): (TS28, RNA in situ) PMID:20668163
- Khdc1b (KH domain containing 1B): (TS28, RNA in situ) PMID:20668163
- Kpna3 (karyopherin subunit alpha 3): (TS28, immunohistochemistry) PMID:26399853
- Tbp (TATA box binding protein): (TS28, immunohistochemistry) PMID:17641088
- Zp3 (zona pellucida glycoprotein 3): (TS28, immunohistochemistry) PMID:38336796

Further genes annotated to more specific terms (10):
Ihh Kpna2 Gdf9 Kpna1 Pdcd10 Lbx2 Spag1 Kpna6 Tgfbr3 Foxg1

Structure: ovary preantral follicle
Identifier: EMAPA:35630
Parent terms: is a ovary secondary follicle
Child terms with annotated genes: oocyte of preantral follicle (7); follicle cell of preantral follicle (4)
